# PMC6987220-41467 2020 14312 MOESM5 ESM.xlsx-P53 Spheres-0 Names TP53

Organism: Homo sapiens
Source: Enrichr library Rummagene transcription factors
Set type: gene sets mined from supplementary tables of open-access papers
Resource: https://rummagene.com/

Genes (408):
A4GALT ABTB1 ACOX1 ADAMTS5 ADAMTS9 ADCY2 ADGRL2 ADGRL3 ADM ADORA2B AEBP1 AFAP1L1 AFDN AGPAT2 AK4 AK4P3 AK5 AKAP12 ALDOC ALKAL2 ANGPTL4 ANKRD37 ANKZF1 ANXA4 APBB2
APLP2 APOBEC3B APOBEC3D APOBEC3F APOBEC3G APOBEC3H APOE ARFGEF1 ARHGAP18 ARHGAP29 ARHGDIG ARHGEF10 ARHGEF2 ARRDC3 ASH1L ASH2L ATP2B4 BAZ2B BBX BCAM BCL11A BEND5 BHLHE40 BMPR2 BNIP3
BNIP3L BOK BTG2 BTNL9 C1GALT1 CABIN1 CALB1 CALCRL CARD10 CAVIN1 CAVIN2 CCDC80 CCNG2 CCNY CD200 CD46 CD55 CD7 CD81 CD9 CD99 CDC42EP5 CDH4 CEBPD CEP70
CERT1 CFAP95 CHD2 CHD3 CHN1 CHPF CHST8 CITED4 CLDN5 CNFN COL13A1 COL5A2 COL6A2 COXFA4L2 CPNE2 CREB3L1 CTBS CTDSPL CTH CYP1B1 DDIT4 DDR1 DENND2A DGCR6 DGCR6L
DHRS3 DHRS7 DIPK1B DNAH11 DNAJC4 DPP4 DPYSL3 DTNB DYNC2I1 EEF1A2 EFEMP2 EGFL7 EGLN1 EGLN3 EHBP1 EIF2AK2 ELMOD1 EMID1 ENO2 EPHA3 EPS8L2 ERO1A ESCO1 ESYT2 ETNK2
EVL FAM110C FAM114A1 FAM124A FAM89A FBLIM1 FBN2 FBXO21 FCSK FEZ1 FGD5 FGF19 FKBP1B FLNB FLVCR1 FN1 FNBP1 FNDC4 FOS FOXD1 FREM2 FZD7 GAS7 GBX2 GCC2
GDF3 GLI2 GLRX GNA14 GNG4 GOLGB1 GRAMD1A GRM4 GSTT1 GULP1 HAP1 HBP1 HIF3A HILPDA HK2 HLTF HMBOX1 HMGCL HOOK2 HOXD1 HOXD8 HOXD9 HPCAL1 HSPA12B HSPG2
ICAM1 IFITM1 IFITM3 IGF2BP2 IGFBP2 IGFBP5 IGFBP7 IGSF8 INAFM1 INSIG2 ITGA6 ITPR2 JAK1 JARID2 JUNB JUND KANK2 KCNF1 KCNK1 KCNN3 KDM3A KDM4B KDM5B KIAA1217 KLF13
KMT2C KMT2E KRCC1 LAMA5 LAMP5 LAPTM4A LCOR LEMD1 LGALS3BP LINGO1 LNPK LOXL1 LOXL2 LPIN1 LPL LPP LSAMP MAFB MAPK10 MBOAT2 MDFI MGAT4B MIA3 MIF MLF1
MT-ND4L MT1X MT2A MXI1 MYLIP MYO1B N4BP3 NAA35 NANOG NANOGP1 NANOGP8 NAV2 NCOA3 NCOR2 NDRG1 NFE2L3 NID1 NIPAL3 NME1-NME2 NME2 NME2P1 NOL3 NOS3 NPAS2 NPC2
NRN1 NRP2 NTN4 NXPH4 OBSL1 OLFML3 P4HA1 P4HA2 PAM16 PCDH11X PCDH11Y PCSK9 PDE4D PDK1 PDLIM2 PFKFB4 PGBD5 PIK3AP1 PLAAT3 PLCB4 PLEKHG5 PLLP PLOD1 PLOD2 PLPPR5
PMP22 PNMA2 PNRC1 POFUT4 POLR3G PON2 PPIC PPP1R14A PPP2R5B PPP3CA PRKCA PRPSAP1 PRUNE2 PSMB8 PTHLH PTPN12 PTPRB PTPRZ1 PXN PYCARD RAB20 RALB RBMS3 RBPMS RCOR1
RFLNA RGS10 RHOQ RIMKLA RIPOR2 RNASET2 RNF123 RNF8 RNMT ROR1 RORA RRBP1 RSRP1 RYBP S100A16 SARAF SATB2 SCAF8 SCARB1 SDC2 SELENOM SEMA3E SEMA4B SFRP2 SGK1
SIGIRR SIM2 SKAP2 SLC16A3 SLC16A9 SLC22A3 SLC25A36 SLC25A42 SLC2A1 SLC2A14 SLC2A3 SLC2A6 SLC39A10 SLCO4A1 SLK SMAGP SMCHD1 SNAI2 SNAPC3 SORBS2 SOX13 SPARCL1 SPATS2L SPHK1 SPINK1
SPP1 SPRY4 SPTBN1 ST8SIA4 STAT3 STC1 STC2 STMN2 SUSD2 SVIL SYNE2 SYT1 SYT6 TAMALIN TAPBP TBC1D17 TBC1D8 TCF7L1 TCN2 TELO2 TENM1 TET1 TGFB1I1 THY1 TLE2
TLE4 TMEFF2 TMEM132B TMEM171 TMEM45A TNFRSF25 TNIP1 TNRC6C TOX2 TPD52 TPST2 TRIB2 TSPO TUNAR TXNIP USP18 USP41P USP44 UTF1 UTRN VASH2 VEGFA VEGFB VWA1 WSB1
ZBED6 ZBTB20 ZFPM1 ZIC2 ZMYM2 ZNF292 ZNF467 ZNF638

Study: PMC6987220
